sleeping sickness
Danio rerio, Alliance of Genome Resources disease annotations

A trypanosomiasis that results from infection by Trypanosoma brucei and gambiense, which is transmitted by the bite of an infected tsetse fly (Glossina spp). The symptoms include fever, headache, joint pain, itching, confusion, sensory disturbances, poor coordination and sleep disturbances.

Identifier: DOID:10112
Synonyms: African sleeping sickness; African trypanosomiasis; human African trypanosomiasis; Nagana
Parent terms: is a trypanosomiasis
Evidence codes: IEA electronic annotation

Associated genes (8):
- nos2b (nitric oxide synthase 2b, inducible): marker via orthology, IEA based on Nos2 (Rno)
- pmchl (pro-melanin-concentrating hormone, like): marker via orthology, IEA based on Pmch (Rno)
- pigb (phosphatidylinositol glycan anchor biosynthesis, class B): implicated via orthology, IEA based on GPI10 (Sce)
- fosab (Fos proto-oncogene, AP-1 transcription factor subunit b): marker via orthology, IEA based on Fos (Rno)
- fosaa (Fos proto-oncogene, AP-1 transcription factor subunit a): marker via orthology, IEA based on Fos (Rno)
- hcrt (hypocretin neuropeptide precursor): marker via orthology, IEA based on Hcrt (Rno)
- pmch (pro-melanin-concentrating hormone): marker via orthology, IEA based on Pmch (Rno)
- nos2a (nitric oxide synthase 2a, inducible): marker via orthology, IEA based on Nos2 (Rno)
